positive regulation of signaling
Sus scrofa, Gene Ontology annotations

Any process that activates, maintains or increases the frequency, rate or extent of a signaling process.

Identifier: GO:0023056
Synonyms: positive regulation of signalling process
Parent terms: is a regulation of signaling; is a positive regulation of biological process
Regulates: positively regulates signaling
Child terms with annotated genes: positive regulation of receptor recycling (7); positive regulation of signal transduction (958); positive regulation of hormone secretion (64); positive regulation of synaptic transmission (54); positive regulation of Wnt protein secretion (2)
Aspect: biological process
Further genes annotated only to more specific terms: 1049
Evidence codes: IEA electronic annotation

Genes annotated directly (3):
- ERBB4 (erb-b2 receptor tyrosine kinase 4): involved in, IEA
- FGFR4 (fibroblast growth factor receptor 4): involved in, IEA
- HTR6 (5-hydroxytryptamine receptor 6): involved in, IEA
